SKAP2 (Homo sapiens): relations recorded in curated interaction databases

SKAP2 interacts with ABHD5 (IntAct/BioGRID) [PMID 28514442, 33961781]; AFG2B (BioGRID) [PMID 33961781]; APP (BioGRID) [PMID 21832049]; ATP13A3 (BioGRID) [PMID 33961781]; BLK (BioGRID) [PMID 29568343]; CAMK2D (IntAct/BioGRID) [PMID 32707033]; DNAJB6 (IntAct/BioGRID) [PMID 23414517]; EEIG1 (BioGRID) [PMID 29568343]; EGFR (IntAct/BioGRID) [PMID 27956147]; ERCC4 (BioGRID) [PMID 33961781]; FASLG (IntAct/BioGRID) [PMID 19807924]; FBXO7 (BioGRID) [PMID 33961781]; FGR (BioGRID) [PMID 29568343]; FRK (BioGRID) [PMID 29568343]; FRMD1 (IntAct/BioGRID) [PMID 28514442, 33961781]; FYB1 (BioGRID/HPRD) [PMID 9671755, 9755858, 29568343, 33961781]; FYB2 (BioGRID) [PMID 33961781]; FYN (IntAct/BioGRID/HPRD) [PMID 9837776, 12893833, 29568343, 31413325, 32707033]; GBA2 (BioGRID) [PMID 33961781]; GRB2 (IntAct/BioGRID) [PMID 19380743]; HCK (BioGRID/HPRD) [PMID 9837776, 29568343]; IRS4 (BioGRID) [PMID 33961781]; KHDRBS1 (BioGRID) [PMID 22745667]; LCK (BioGRID) [PMID 29568343]; LINC01588 (BioGRID) [PMID 33961781].
SKAP2 interacts with LYN (BioGRID/HPRD) [PMID 9837776, 29568343]; NCK2 (BioGRID) [PMID 29568343]; PRAM1 (BioGRID/HPRD) [PMID 11301322]; PRPS2 (BioGRID) [PMID 33961781]; PTK2B (IntAct/BioGRID) [PMID 12893833, 31413325]; PTPN22 (IntAct) [PMID 21719704]; RAP1GAP (BioGRID) [PMID 33961781]; RGS3 (IntAct/BioGRID) [PMID 28514442, 33961781]; SKAP1 (IntAct/BioGRID) [PMID 26186194, 28514442, 33961781]; SNRPB (BioGRID) [PMID 33961781]; SNRPN (IntAct/BioGRID) [PMID 28514442, 33961781]; SNTB2 (BioGRID) [PMID 33961781]; SRC (BioGRID) [PMID 12893833, 29568343]; SRMS (BioGRID) [PMID 29568343]; TGFBR1 (BIND/HPRD) [PMID 15761153]; TMPRSS13 (BioGRID) [PMID 33961781]; TRIOBP (BioGRID) [PMID 33961781]; YES1 (BioGRID) [PMID 29568343]; ZNF174 (BioGRID) [PMID 33961781].